Cell type: Thymic epithelial cell (TEC), Thymus
Species: Mus musculus
Database: CellMarker 2.0
Papers: Leaving no one behind: tracing every human thymocyte by single-cell RNA-sequencing. Seminars in immunopathology 2021 (PMID 33449155)
Tissue: Thymus
Condition: normal

Marker genes (4):
- H2-Aa (histocompatibility 2, class II antigen A, alpha): experiment (PMID 33449155)
- Cd77: experiment (PMID 33449155)
- Cd40 (CD40 antigen): experiment (PMID 33449155)
- Fezf2 (Fez family zinc finger 2): experiment (PMID 33449155)
